Organism: Drosophila melanogaster
Source: FlyEnrichr library GO Biological Process GeneRIF Predicted zscore
Set type: genes predicted for the term from their co-expression with genes already linked to it

Genes (91):
- N (Notch)
- Fas3 (Fasciclin 3)
- grh (grainy head)
- sinu (sinuous)
- Wnt5 (Wnt oncogene analog 5)
- esn (espinas)
- Lac (Lachesin)
- Lam (Lamin)
- ss (spineless)
- sano (serrano)
- knk (knickkopf)
- mav (maverick)
- eya (eyes absent)
- emc (extra macrochaetae)
- Toll-7 (Toll-7)
- dlp (dally-like)
- ec (echinus)
- pzg (putzig)
- Cad99C (Cadherin 99C)
- Nrx-IV (Neurexin IV)
- Tollo (tollo)
- trn (tartan)
- ft (fat)
- Inx3 (Innexin 3)
- exd (extradenticle)
- fw (furrowed)
- br (broad)
- rols (rolling pebbles)
- ds (dachsous)
- crb (crumbs)
- so (sine oculis)
- bowl (brother of odd with entrails limited)
- Inx2 (Innexin 2)
- noc (no ocelli)
- Ance (Angiotensin converting enzyme)
- B-H1 (BarH1)
- ato (atonal)
- kkv (krotzkopf verkehrt)
- Act5C (Actin 5C)
- shf (shifted)
- ihog (interference hedgehog)
- Cad96Ca (Cadherin 96Ca)
- Ser (Serrate)
- fj (four-jointed)
- hh (hedgehog)
- pk (prickle)
- uif (uninflatable)
- en (engrailed)
- Cirl (Calcium-independent receptor for alpha-latrotoxin)
- arm (armadillo)
- ci (cubitus interruptus)
- 18w (18 wheeler)
- sas (stranded at second)
- stan (starry night)
- rst (roughest)
- nkd (naked cuticle)
- ogre (optic ganglion reduced)
- Gli (Gliotactin)
- mth (methuselah)
- hbs (hibris)
- shg (shotgun)
- gbb (glass bottom boat)
- B-H2 (BarH2)
- tnc (tenectin)
- drl (derailed)
- Sema2b (Semaphorin 2b)
- eyg (eyegone)
- heph (hephaestus)
- CtBP (C-terminal Binding Protein)
- brk (brinker)
- Cbp80 (cap binding protein 80)
- fng (fringe)
- gukh (GUK-holder)
- Chro (Chromator)
- sdk (sidekick)
- Psi (P-element somatic inhibitor)
- snRNP-U1-70K (small ribonucleoprotein particle U1 subunit 70K)
- gl (glass)
- ed (echinoid)
- Src42A (Src oncogene at 42A)
- Hsp27 (Heat shock protein 27)
- vari (varicose)
- Eogt (EGF-domain O-GlcNAc transferase)
- dac (dachshund)
- fz2 (frizzled 2)
- Dlish (Dachs ligand with SH3s)
- ptc (patched)
- tkv (thickveins)
- mthl5 (methuselah-like 5)
- rump (rumpelstiltskin)
- Dll (Distal-less)

Gene set: compound eye retinal cell programmed cell death (GO:0046667)
